GO term: Purkinje myocyte development
Species: Gallus gallus
Database: Gene Ontology annotations
Description: The process whose specific outcome is the progression of a Purkinje myocyte over time, from its formation to the mature structure. The Purkinje myocyte (also known as cardiac Purkinje fiber) is part of the cardiac conduction system that receives signals from the bundle of His and innervates the ventricular cardiac muscle.
Identifier: GO:0003165
Synonyms: cardiac Purkinje fiber development
Parent terms: is a ventricular cardiac muscle tissue development; part of His-Purkinje system development
Aspect: biological process
Evidence codes: IEA electronic annotation

Genes annotated directly (2):
- DSG2 (desmoglein 2): involved in, IEA
- A0A8V1A7R6: involved in, IEA
